Set: MP:0003755 abnormal palate morphology
Species: Mus musculus
Database: Enrichr library MGI Mammalian Phenotype 2017
Set type: genes associated with a phenotype

Genes (25):
Sox2, Dlx6, Sp8, Krt5, Fgfr2, Msx1, Rax, Satb2, Zfp950, Sim2, Tshz1, Ift27, Apaf1, Tbx1, Fgf10, Sostdc1, Pcsk5, Dlx5, Arid5b, Hic1, Otx2, Csrnp1, Gdf11, Tiparp, Tll1
